Organism: Homo sapiens
Source: Harmonizome dataset COMPARTMENTS Text-mining Protein Localization Evidence Scores
Set type: cellular component
Association: protein-cellular component associations from automated text-mining of biomedical literature
Measurement: association by text-mining

Genes (18):
ZNF326 CCAR2 HSD11B2 ZNF763 ZNF629 ZNF569 ZNF501 ZNF44 BCL6B ZNF436 TMEM11 ZNF135 ZKSCAN7 HLA-DMA OTC BCL6 SDF4 CTSB

Gene list: dbird complex
A protein complex that associates with mRNP particles and RNA polymerase II and is proposed to integrate transcript elongation with the regulation of alternative splicing. In humans it is composed of the proteins KIAA1967/DBC1 and ZNF326/ZIRD. (Gene Ontology, GO_0044609)
